# MP_DERMATITIS

Organism: Mus musculus
Source: MSigDB 2026.2.Mm, Mammalian Phenotype Ontology

inflammation of the skin (redness and itching) caused by an allergic reaction or contact with an irritant

Members (71):
- Ackr2 (atypical chemokine receptor 2)
- Adam17 (a disintegrin and metallopeptidase domain 17)
- Alox15 (arachidonate 15-lipoxygenase)
- Arih2 (ariadne RBR E3 ubiquitin protein ligase 2)
- Blmh (bleomycin hydrolase)
- Brca1 (breast cancer 1, early onset)
- C9orf72 (C9orf72, member of C9orf72-SMCR8 complex)
- Cacna1c (calcium channel, voltage-dependent, L type, alpha 1C subunit)
- Card11 (caspase recruitment domain family, member 11)
- Clec10a (C-type lectin domain family 10, member A)
- Clpp (caseinolytic mitochondrial matrix peptidase proteolytic subunit)
- Ctse (cathepsin E)
- Ctsl (cathepsin L)
- Diaph1 (diaphanous related formin 1)
- Dsc1 (desmocollin 1)
- Dsg4 (desmoglein 4)
- Elovl3 (ELOVL fatty acid elongase 3)
- Eps15 (EGFR pathway substrate 15)
- Ereg (epiregulin)
- Fads2 (fatty acid desaturase 2)
- Fasl (Fas ligand)
- Fgl1 (fibrinogen-like protein 1)
- Fgr (FGR proto-oncogene, Src family tyrosine kinase)
- Flg (filaggrin)
- Foxo3 (forkhead box O3)
- Foxp3 (forkhead box P3)
- Fto (FTO alpha-ketoglutarate dependent dioxygenase)
- Gpx8 (glutathione peroxidase 8 (putative))
- Gsdma3 (gasdermin A3)
- Hic1 (hypermethylated in cancer 1)
- Ikbkg (inhibitor of kappaB kinase gamma)
- Il36rn (interleukin 36 receptor antagonist)
- Irf2 (interferon regulatory factor 2)
- Itgb2 (integrin beta 2)
- Itgb3 (integrin beta 3)
- Kitl (kit ligand)
- Loricrin (loricrin cornified envelope precursor protein)
- Mefv (Mediterranean fever)
- Mme (membrane metallo endopeptidase)
- Mpzl3 (myelin protein zero-like 3)
- Mta2 (metastasis-associated gene family, member 2)
- Ndfip1 (Nedd4 family interacting protein 1)
- Nfkbia (nuclear factor of kappa light polypeptide gene enhancer in B cells inhibitor, alpha)
- Nfkbiz (nuclear factor of kappa light polypeptide gene enhancer in B cells inhibitor, zeta)
- Nlrp3 (NLR family, pyrin domain containing 3)
- Pkp3 (plakophilin 3)
- Plcg2 (phospholipase C, gamma 2)
- Plgrkt (plasminogen receptor, C-terminal lysine transmembrane protein)
- Polb (polymerase (DNA directed), beta)
- Prnp (prion protein)
- Rag1 (recombination activating 1)
- Rag2 (recombination activating gene 2)
- Rel (Rel proto-oncogene, NFKB subunit)
- Relb (Relb proto-oncogene, NFKB subunit)
- Scn9a (sodium channel, voltage-gated, type IX, alpha)
- Sh3bp2 (SH3-domain binding protein 2)
- Sharpin (SHANK-associated RH domain interacting protein)
- Slc30a4 (solute carrier family 30 (zinc transporter), member 4)
- Slc33a1 (solute carrier family 33 (acetyl-CoA transporter), member 1)
- Stard7 (StAR related lipid transfer domain containing 7)
- Stat5b (signal transducer and activator of transcription 5B)
- Tinf2 (Terf1 (TRF1)-interacting nuclear factor 2)
- Tmem79 (transmembrane protein 79)
- Tom1l2 (target of myb1-like 2 (chicken))
- Top3b (topoisomerase (DNA) III beta)
- Traf3ip2 (TRAF3 interacting protein 2)
- Trex1 (three prime repair exonuclease 1)
- Trim21 (tripartite motif-containing 21)
- Trpv3 (transient receptor potential cation channel, subfamily V, member 3)
- Vdr (vitamin D (1,25-dihydroxyvitamin D3) receptor)
- Zfp36 (zinc finger protein 36)

Exact source: MP:0001194
